Organism: Homo sapiens
Source: Gene Ontology annotations
Aspect: biological process
Evidence codes: IEA electronic annotation; IMP mutant phenotype; ISS sequence or structural similarity

Genes annotated directly (3):
- MIR195 (microRNA 195): involved in, IMP (occurs in liver) PMID:25240198
- APPL2 (adaptor protein, phosphotyrosine interacting with PH domain and leucine zipper 2): involved in, ISS; IEA
- MIR15B (microRNA 15b): involved in, IMP (occurs in liver) PMID:26179126

Further genes annotated to more specific terms (38):
AHSG BLVRB CUL7 ENPP1 FBXW8 GRB10 GRB14 GSK3A IL1B INPP5K IRS1 KANK1 MAPKAP1 MIR103A1 MIR107 MIR1271 MSTN MTOR NCK1 PID1 PIP4K2A PIP4K2B PIP4K2C PRKAA1 PRKCB
PRKCD PRKCQ PRKCZ PTPN1 PTPN2 PTPRE RBX1 RPS6KB1 SLC27A4 SOCS1 TNS2 TRIB3 UCN2

GO term: negative regulation of cellular response to insulin stimulus
Any process that stops, prevents or reduces the frequency, rate or extent of cellular response to insulin stimulus.
Identifier: GO:1900077
Synonyms: down regulation of cellular response to insulin stimulus; down-regulation of cellular response to insulin stimulus; downregulation of cellular response to insulin stimulus
Parent terms: is a negative regulation of cellular process; is a negative regulation of response to stimulus; is a regulation of cellular response to insulin stimulus
Regulates: negatively regulates cellular response to insulin stimulus
Child terms with annotated genes: negative regulation of insulin receptor signaling pathway (40)
